Organism: Xenopus tropicalis
Source: Alliance of Genome Resources disease annotations
Evidence codes: IEA electronic annotation

Associated genes (1):
- ndufa12 (NADH:ubiquinone oxidoreductase subunit A12): implicated via orthology, IEA based on NDUFA12 (Hsa)

Disease: nuclear type mitochondrial complex I deficiency 23
A nuclear type mitochondrial complex I deficiency that has material basis in homozygous or compound heterozygous mutation in the NDUFA12 gene on chromosome 12q22.
Identifier: DOID:0112087
Synonyms: MC1DN23
Parent terms: is a autosomal recessive disease; is a nuclear type mitochondrial complex I deficiency
